# inositol diphosphate pentakisphosphate diphosphatase activity

Organism: Homo sapiens
Source: Gene Ontology annotations
Aspect: molecular function
Evidence codes: IDA direct assay; IMP mutant phenotype

Catalysis of the reaction: diphospho-1D-myo-inositol pentakisphosphate + H2O = 1D-myo-inositol hexakisphosphate + phosphate.

Genes annotated directly (1):
- NUDT3 (nudix hydrolase 3): enables, IDA PMID:10419486; IMP PMID:10585413; IDA PMID:12370170; IDA PMID:34788624; 1 more

Further genes annotated to more specific terms (4):
NUDT11, NUDT4B, NUDT4, NUDT10

Identifier: GO:0052842
Parent terms: is a diphosphoinositol-polyphosphate diphosphatase activity
Child terms with annotated genes: inositol-5-diphosphate-1,2,3,4,6-pentakisphosphate diphosphatase activity (5)
